Organism: Rattus norvegicus
Source: Gene Ontology annotations
Aspect: biological process
Evidence codes: IBA biological aspect of ancestor; IDA direct assay; IEA electronic annotation; ISO sequence orthology; ISS sequence or structural similarity

Genes annotated directly (6):
- Adgrb3 (adhesion G protein-coupled receptor B3): acts upstream of or within, ISO | involved in, IBA
- Anks1a (ankyrin repeat and sterile alpha motif domain containing 1A): involved in, IEA; ISO
- App (amyloid beta precursor protein): acts upstream of or within, ISO | involved in, ISS
- Cspg4 (chondroitin sulfate proteoglycan 4): involved in, IDA PMID:12526031
- Epha8 (Eph receptor A8): involved in, ISS; ISO
- Scarf1 (scavenger receptor class F, member 1): involved in, IBA; IEA; ISO

Genes annotated directly: acts upstream of or within, ISO (8):
Kcnq2, Abl2, Ntn4, Pdgfb, C1ql1, Gnaq, Kcnq3, Farp2

Genes annotated directly: involved in, ISO (4):
C1qa Ednra C3 Rnd1

GO term: neuron remodeling
The developmentally regulated remodeling of neuronal projections such as pruning to eliminate the extra dendrites and axons projections set up in early stages of nervous system development.
Identifier: GO:0016322
Synonyms: neuron remodelling; neuronal remodeling
Parent terms: is a neuron maturation
